Organism: Homo sapiens
Source: Harmonizome dataset HMDB Metabolites of Enzymes
Set type: metabolite
Association: protein-metabolite associations by manual literature curation
Measurement: association by literature curation

Genes (9):
- ABCB11 (ATP binding cassette subfamily B member 11)
- ABCC3 (ATP binding cassette subfamily C member 3)
- FABP6 (fatty acid binding protein 6)
- SLC10A1 (solute carrier family 10 member 1)
- SLC10A2 (solute carrier family 10 member 2)
- SLCO1A2 (solute carrier organic anion transporter family member 1A2)
- SLCO1B1 (solute carrier organic anion transporter family member 1B1)
- SLCO1B3 (solute carrier organic anion transporter family member 1B3)
- SLCO4A1 (solute carrier organic anion transporter family member 4A1)

Gene list: 2b,3a,7a,12a-Tetrahydroxy-5b-cholanoic acid
Link: http://www.hmdb.ca/metabolites/HMDB00316
